Organism: Homo sapiens
Source: Enrichr library lncHUB lncRNA Co-Expression
Set type: genes whose expression correlates most with the named gene across public RNA-seq samples
Resource: https://amp.pharm.mssm.edu/lnchub/

Genes (100):
- ALKAL1 (ALK and LTK ligand 1)
- ALOX5 (arachidonate 5-lipoxygenase)
- ASCL3 (achaete-scute family bHLH transcription factor 3)
- ASIC2 (acid sensing ion channel subunit 2)
- ATP2A3 (ATPase sarcoplasmic/endoplasmic reticulum Ca2+ transporting 3)
- BATF3 (basic leucine zipper ATF-like transcription factor 3)
- BMPER (BMP binding endothelial regulator)
- BMX (BMX non-receptor tyrosine kinase)
- BRINP3 (BMP/retinoic acid inducible neural specific 3)
- C11orf16 (chromosome 11 open reading frame 16)
- CACYBP (calcyclin binding protein)
- CALHM1 (calcium homeostasis modulator 1)
- CALHM3 (calcium homeostasis modulator 3)
- CCDC102B (coiled-coil domain containing 102B)
- CDIN1 (CDAN1 interacting nuclease 1)
- CDKAL1 (CDKAL1 threonylcarbamoyladenosine tRNA methylthiotransferase)
- CLEC20A (C-type lectin domain containing 20A)
- CMTM2 (CKLF like MARVEL transmembrane domain containing 2)
- CPTP (ceramide-1-phosphate transfer protein)
- CRPPA (CDP-L-ribitol pyrophosphorylase A)
- CYTIP (cytohesin 1 interacting protein)
- DPY19L2 (dpy-19 like 2)
- ETFB (electron transfer flavoprotein subunit beta)
- FGF12 (fibroblast growth factor 12)
- FIGN (fidgetin, microtubule severing factor)
- FOCAD (focadhesin)
- FOXI1 (forkhead box I1)
- GNAT3 (G protein subunit alpha transducin 3)
- GPI (glucose-6-phosphate isomerase)
- GRK5 (G protein-coupled receptor kinase 5)
- GUCA1A (guanylate cyclase activator 1A)
- HEPACAM2 (HEPACAM family member 2)
- HOXC9 (homeobox C9)
- IL12A (interleukin 12A)
- IL37 (interleukin 37)
- IMP4 (IMP U3 small nucleolar ribonucleoprotein 4)
- INSRR (insulin receptor related receptor)
- INTS11 (integrator complex subunit 11)
- KCNB2 (potassium voltage-gated channel subfamily B member 2)
- KCNH2 (potassium voltage-gated channel subfamily H member 2)
- KYNU (kynureninase)
- LANCL3 (LanC like family member 3)
- LRFN2 (leucine rich repeat and fibronectin type III domain containing 2)
- LRFN4 (leucine rich repeat and fibronectin type III domain containing 4)
- METTL13 (methyltransferase 13, eEF1A N-terminus and K55)
- MMACHC (metabolism of cobalamin associated C)
- MRPS14 (mitochondrial ribosomal protein S14)
- MRPS2 (mitochondrial ribosomal protein S2)
- MUC20 (mucin 20, cell surface associated)
- NCK2 (NCK adaptor protein 2)
- NEURL1 (neuralized E3 ubiquitin protein ligase 1)
- NIFK (nucleolar protein interacting with the FHA domain of MKI67)
- NPEPL1 (aminopeptidase like 1)
- NQO1 (NAD(P)H quinone dehydrogenase 1)
- NWD2 (NACHT and WD repeat domain containing 2)
- OR14A16 (olfactory receptor family 14 subfamily A member 16)
- OTX1 (orthodenticle homeobox 1)
- PACRG (parkin coregulated)
- PANX2 (pannexin 2)
- PARD3 (par-3 family cell polarity regulator)
- PIR (pirin)
- PITRM1 (pitrilysin metallopeptidase 1)
- PLCG2 (phospholipase C gamma 2)
- PLD5 (phospholipase D family member 5)
- PLEKHG7 (pleckstrin homology and RhoGEF domain containing G7)
- POU2AF2 (POU class 2 homeobox associating factor 2)
- POU2AF3 (POU class 2 homeobox associating factor 3)
- POU2F3 (POU class 2 homeobox 3)
- PRDM13 (PR/SET domain 13)
- PRDX1 (peroxiredoxin 1)
- PRND (prion like protein doppel)
- PSMD1 (proteasome 26S subunit, non-ATPase 1)
- PTPN18 (protein tyrosine phosphatase non-receptor type 18)
- RASSF6 (Ras association domain family member 6)
- RBM38 (RNA binding motif protein 38)
- RELN (reelin)
- RGS21 (regulator of G protein signaling 21)
- RHOXF2 (Rhox homeobox family member 2)
- RHOXF2B (Rhox homeobox family member 2B)
- RXYLT1 (ribitol xylosyltransferase 1)
- SCN5A (sodium voltage-gated channel alpha subunit 5)
- SERPINA9 (serpin family A member 9)
- SERPINI1 (serpin family I member 1)
- SH2D6 (SH2 domain containing 6)
- SPIB (Spi-B transcription factor)
- SPSB4 (splA/ryanodine receptor domain and SOCS box containing 4)
- STX16-NPEPL1 (STX16-NPEPL1 readthrough (NMD candidate))
- TAS1R3 (taste 1 receptor member 3)
- TBXAS1 (thromboxane A synthase 1)
- TCL1B (TCL1 family AKT coactivator B)
- TKT (transketolase)
- TMEM61 (transmembrane protein 61)
- TNN (tenascin N)
- TRIM11 (tripartite motif containing 11)
- TRPM5 (transient receptor potential cation channel subfamily M member 5)
- TXN (thioredoxin)
- UCHL1 (ubiquitin C-terminal hydrolase L1)
- XCL1 (X-C motif chemokine ligand 1)
- ZFP42 (ZFP42 zinc finger protein)
- ZNF385D (zinc finger protein 385D)

Gene list: LINC01720
